Nimodipine
Homo sapiens, Harmonizome dataset HMDB Metabolites of Enzymes

A dihydropyridine that is 1,4-dihydropyridine which is substituted by methyl groups at positions 2 and 6, a (2-methoxyethoxy)carbonyl group at position 3, a m-nitrophenyl group at position 4, and an isopropoxycarbonyl group at position 5. An L-type calcium channel blocker, it acts particularly on cerebral circulation, and is used both orally and intravenously for the prevention and treatment of subarachnoid hemorrhage from ruptured intracranial aneurysm. (Chemical Entities of Biological Interest Ontology, CHEBI_7575)

Link: http://www.hmdb.ca/metabolites/HMDB14537
Set type: metabolite
Association: protein-metabolite associations by manual literature curation
Measurement: association by literature curation

Genes (12):
AHR NR3C2 CACNB3 CACNA1F CYP3A4 CACNB4 CACNA1S CACNB2 CACNB1 CACNA1D CACNA1C CYP3A5
